Abnormality of the labia
Homo sapiens, DisGeNET, all sources

UMLS: C4025892
Class: Anatomical Abnormality

Score 0.1 to 0.3 (11):
- NR0B1 (nuclear receptor subfamily 0 group B member 1)
- NR5A1 (nuclear receptor subfamily 5 group A member 1)
- GATA4 (GATA binding protein 4)
- MAP3K1 (mitogen-activated protein kinase kinase kinase 1)
- SOX9 (SRY-box transcription factor 9)
- SRY (sex determining region Y)
- VAMP7 (vesicle associated membrane protein 7)
- WT1 (WT1 transcription factor)
- ZFPM2 (zinc finger protein, FOG family member 2)
- WWOX (WW domain containing oxidoreductase)
- DMRT3 (doublesex and mab-3 related transcription factor 3)
